microRNA set: Fam63b
Species: Mus musculus
Database: miEAA, miRTarBase mature

microRNAs (6):
mmu-miR-136-5p, mmu-miR-301b-3p, mmu-miR-34b-5p, mmu-miR-9-5p, mmu-miR-425-5p, mmu-miR-17-5p
